# autosomal dominant intellectual developmental disorder 63 with macrocephaly

Organism: Mus musculus
Source: Alliance of Genome Resources disease annotations
Evidence codes: IEA electronic annotation

An autosomal dominant intellectual developmental disorder that has material basis in heterozygous mutation in the TRIO gene on chromosome 5p15.

Associated genes (1):
- Trio (triple functional domain (PTPRF interacting)): implicated via orthology, IEA based on TRIO (Hsa)

Identifier: DOID:0061036
Synonyms: autosomal dominant mental retardation 63 with macrocephaly; MRD63
Parent terms: is a autosomal dominant intellectual developmental disorder; is a Macrocephaly
